Gene set: cellular response to xenobiotic stimulus (GO:0071466)
Species: Danio rerio
Database: FishEnrichr library GO Biological Process 2018
Set type: genes annotated to a Gene Ontology biological process

Genes (31):
- si:ch211-117m20
- ahr2 (aryl hydrocarbon receptor 2)
- atp6v0a1b (ATPase H+ transporting V0 subunit a1b)
- keap1a (kelch like ECH associated protein 1a)
- ufd1l (ubiquitin recognition factor in ER associated degradation 1)
- cpb1 (carboxypeptidase B1 (tissue))
- keap1b (kelch like ECH associated protein 1b)
- nqo1 (NAD(P)H dehydrogenase, quinone 1)
- hipk3a (homeodomain interacting protein kinase 3a)
- ahrrb (aryl hydrocarbon receptor repressor b)
- casp3a (caspase 3, apoptosis-related cysteine peptidase a)
- eef2b (eukaryotic translation elongation factor 2b)
- ca2 (carbonic anhydrase 2)
- tiparp (TCDD-inducible poly(ADP-ribose) polymerase)
- tgfbi (transforming growth factor, beta-induced)
- nt5c2l1 (5'-nucleotidase, cytosolic II, like 1)
- nfe2l2a (nfe2 like bZIP transcription factor 2a)
- grhl3 (grainyhead like transcription factor 3)
- im:7150988 (im:7150988)
- gstp1.2 (glutathione S-transferase pi 1.2)
- sort1b (sortilin 1b)
- adh8a (alcohol dehydrogenase 8a)
- hapstr1b (HUWE1 associated protein modifying stress responses b)
- smpd2a (sphingomyelin phosphodiesterase 2a)
- apobb.1 (apolipoprotein Bb, tandem duplicate 1)
- hmox1a (heme oxygenase 1a)
- ahrra (aryl hydrocarbon receptor repressor a)
- zgc:77439 (zgc:77439)
- cyb5a (cytochrome b5 type A (microsomal))
- cyp1a (cytochrome P450, family 1, subfamily A)
- sult6b1 (sulfotransferase family, cytosolic, 6b, member 1)
